Organism: Drosophila melanogaster
Source: Alliance of Genome Resources disease annotations
Evidence codes: IEA electronic annotation

Associated genes (1):
- para (paralytic): implicated via orthology, IEA based on SCN3A (Hsa)

Disease: familial focal epilepsy with variable foci 4
A familial focal epilepsy with variable foci that is characterized by onset of focal seizures in the first years of life and that has material basis in heterozygous mutation in the SCN3A gene on chromosome 2q24.
Identifier: DOID:0081424
Synonyms: FFEVF4
Parent terms: is a familial focal epilepsy with variable foci
